Gene set: aids progression
Species: Homo sapiens
Database: Harmonizome dataset GAD Gene-Disease Associations
Description: disease cluster belonging to disease group infection (Genetic Association Database)
Set type: disease
Association: gene-disease associations curated from genetic association studies
Measurement: genetic association by data aggregation from genome-wide association and other genetic association studies

Genes (8):
HCP5, HLA-C, LTB, MCCD1, MICB, POLR1H, RNF39, TNF
